CSF1R (colony stimulating factor 1 receptor)
Homo sapiens, KEA3, mentha library

Content: binding partners from mentha

Interacting proteins (19):
CBL, CSF1, FYN, GRAP2, GRB2, HSP90AA1, HSP90AB1, ITGAV, LYN, PAN2, PIK3R1, PIK3R2, PKM, SHC1, SOCS1, SOCS3, SOS1, SRC, YES1
